Organism: Rattus norvegicus
Source: Gene Ontology annotations
Aspect: biological process
Evidence codes: IEA electronic annotation; ISO sequence orthology

Genes annotated directly (2):
- Znrf1 (zinc and ring finger 1): involved in, IEA; ISO
- Znrf2 (zinc and ring finger 2): involved in, ISO

GO term: positive regulation of autophagosome-lysosome fusion
Any process that activates or increases the rate which autophagosomes fuse with a vacuole (yeast) or lysosome (e.g. mammals and insects).
Identifier: GO:0160177
Parent terms: is a positive regulation of vesicle fusion
Regulates: positively regulates autophagosome-lysosome fusion
